Organism: Homo sapiens
Source: Probes & Drugs

Targets (11):
- ALDH1A1 (aldehyde dehydrogenase 1 family member A1): biochemical pActivity 4.42
- NPC1 (NPC intracellular cholesterol transporter 1): biochemical pActivity 5.6
- SMN1 (survival of motor neuron 1, telomeric): biochemical pActivity 5.25
- TSHR (thyroid stimulating hormone receptor): biochemical pActivity 4.4
- HSD17B10 (hydroxysteroid 17-beta dehydrogenase 10): biochemical pActivity 4.4
- LEF: biochemical pActivity 5.5
- MAPK1 (mitogen-activated protein kinase 1): biochemical pActivity 4.4
- RAB9A (RAB9A, member RAS oncogene family): biochemical pActivity 5.55
- KDM4E (lysine demethylase 4E): biochemical pActivity 4.4
- LMNA (lamin A/C): biochemical pActivity 4.65
- TP53 (tumor protein p53): biochemical pActivity 4.9

Compound: PD231111
